N-acylmannosamine kinase activity
Macaca mulatta, Gene Ontology annotations

Catalysis of the reaction: ATP + N-acyl-D-mannosamine = ADP + N-acyl-D-mannosamine 6-phosphate.

Identifier: GO:0009384
Parent terms: is a phosphotransferase activity, alcohol group as acceptor; is a carbohydrate kinase activity
Aspect: molecular function
Evidence codes: IBA biological aspect of ancestor; IEA electronic annotation

Genes annotated directly (2):
- NAGK (N-acetylglucosamine kinase): enables, IEA
- GNE (glucosamine (UDP-N-acetyl)-2-epimerase/N-acetylmannosamine kinase): enables, IEA; IBA
